# PMC9068765-41467 2022 29960 MOESM11 ESM.xlsx-Norm Phospho Up substrates-Substrate Gene

Organism: Homo sapiens
Source: Enrichr library Rummagene signatures
Set type: gene sets mined from supplementary tables of open-access papers
Resource: https://rummagene.com/

Labelled up (13):
- CCDC6 (coiled-coil domain containing 6)
- DPYSL3 (dihydropyrimidinase like 3)
- EZH2 (enhancer of zeste 2 polycomb repressive complex 2 subunit)
- HMGCS1 (3-hydroxy-3-methylglutaryl-CoA synthase 1)
- HSP90B1 (heat shock protein 90 beta family member 1)
- HSP90B2P (heat shock protein 90 beta family member 2, pseudogene)
- ITPR3 (inositol 1,4,5-trisphosphate receptor type 3)
- MAP1B (microtubule associated protein 1B)
- MAP2 (microtubule associated protein 2)
- NUCLEOLIN (nucleolin multifunctional protein)
- PTPN12 (protein tyrosine phosphatase non-receptor type 12)
- PXN (paxillin)
- RAF1 (Raf-1 proto-oncogene, serine/threonine kinase)

Study: PMC9068765
